Transcription factor: DEAF1 (DEAF1 transcription factor)
Species: Homo sapiens
Database: ChEA3 tissue library, liver
Content: genes co-expressed with the factor in samples of this tissue

Co-expressed genes (300):
RFXANK, IMPDH2, RNPS1, DCTN2, MRPL10, RPL15, NACA, EIF3F, LCMT1, INTS9, GTF2F1, DNTTIP1, ACTR1A, CRTAP, NPC2, RIC8A, TBC1D22A, HRAS, CSTF2, CDK4, SMARCA4, EIF3D, CD320, STK25, CNN2,
SLC25A6, NRSN2, NELFE, NOA1, SLC41A3, RPS19, ARF1, PPP2R1A, SNX17, P3H1, TUFM, TIMM29, NT5DC2, EXOSC7, TARBP2, SMARCB1, UBE2I, SNU13, ZBTB17, COLGALT1, EIF3L, DVL2, RPL29, AP2M1, CNPY4,
MMS19, TTLL1, ERCC2, RALY, UNC45A, QARS, ACTG1, MRPL28, NRBP1, RPLP1, RPL26, LRRC75A, CTB-50L17.10, CLTA, GNPDA1, ZFP64, GLB1, POMGNT2, HDDC2, MANBAL, ATRAID, TRIM65, PRMT1, GXYLT2, DDX41,
RNF34, BSG, G6PC3, RNH1, RPLP0, RUVBL1, MAPK12, ARF5, NAT14, HACD1, MRPL17, NAP1L4, CMTM3, PFDN1, WDR45B, RPL10, ATP6V1H, SARNP, ESS2, CCDC124, CCT2, EVC2, ARPC1A, TBL2, PTDSS2,
SNRPB, PES1, RAB34, SARS1, NCBP2, ISYNA1, BABAM1, QPCTL, UBE2J2, UBE2Z, VGLL4, XRCC6, NT5C, GTF3C5, RPS18, SLC1A5, RPLP2, RAE1, MAEA, PACS2, MIER2, ZNF580, CHST10, UBE2M, COPE,
IGBP1, BRMS1, EMC8, NAA10, RPL5, SGTA, ZNF581, MAF1, YDJC, TBCB, CCDC85B, RPL19, PGLS, CLCN2, PLEKHJ1, LRRC41, NIPSNAP2, RAB7B, STOML2, RBCK1, CHCHD3, TMEM115, ADISSP, MTCH1, KAT5,
RBM42, SLC26A6, HGS, SRPX, BUD31, CPXM1, DRG1, ATP6V0D1, FBXL15, DCLK1, STK11IP, NDRG4, CUEDC2, MED24, TMSB10, MED15, CCDC137, FAM50A, SGSM3, SUFU, TMEM216, PSMD8, DNM2, ABCC10, ATIC,
GUK1, TLCD3A, PDRG1, PKN1, NPM3, TUBGCP2, VPS18, DUSP12, PLIN3, HAGHL, NXT1, CLIC1, OXLD1, MZT2A, ARL2, B4GALT7, IP6K2, EHMT2, STUB1, RNF41, SMARCAL1, ACBD6, SPATC1L, TAB1, EIF3G,
B3GALT6, SEC13, SAP30BP, IPO13, TMED1, YIPF2, CENPW, EIF2D, ALDOA, MYL6B, TMEM101, RABEP2, RPL18A, RNF113A, KARS1, RPS5, SAC3D1, AHSA1, HDAC2, EIF4A3, METTL9, PSD, PYCR1, TPD52L2, USP11,
TMEM80, MLST8, VPS16, SSBP4, FIBP, USP39, NUP93, SLC25A3, ANKS6, CHMP1A, FRMD8, RPL10A, FARSA, MARS1, ZCCHC3, RPL7, RPL36, IP6K1, OTUB1, PLOD3, KDM1A, RANBP3, THOC3, VAT1, TOMM34,
HEXA, ZNF48, MIF, LRRC56, RHOG, VPS33B, RPL27, XRCC1, RPS2, ZNF668, DPF2, SCYL1, ABCF2, DTNBP1, WARS1, TMEM98, RPP25, SAE1, RPUSD3, CAPN10, ADPRS, COMMD5, GARS1, CRYGN, NCAPH2,
PRKD1, GPR143, ABHD12, NDN, TRAPPC2L, PAPSS1, PIGZ, MCRS1, NDRG3, ZNF74, HPS6, RBM4, EEF2, PSMD9, ZNF574, ADCK2, THAP4, DDX49, APEX1, GLI3, SPATS2, PSMG3, FKBP9, SLC35E4, ADSL
